# ZNF780B (zinc finger protein 780B)

Organism: Homo sapiens
Source: ChEA3 tissue library, brain
Content: genes co-expressed with the factor in samples of this tissue

Co-expressed genes (300):
VPS13C, ADGRB3, ZNF483, HERC1, TMEM45A, KPNA5, UNC80, TTN, GRIA2, LRRC7, PCDH9, LRP1B, BLOC1S6, CDKL5, ARAP2, RYR2, SYNE1, DST, CACNB4, FAM241A, NEDD4, WDFY3, STXBP5L, CSMD3, AP000769.1,
RALGAPA1, NBEA, MAP2, UBR3, TBC1D8B, CFLAR, RPAP2, DMD, SMG1, SULT1B1, ANK2, WDPCP, DGKI, RGPD6, ARHGEF12, FUT9, ANKRD36BP2, MYCBP2, NF1, NALCN, GRM5, CFAP54, NRXN1, GABRA4, MACF1,
AKAP11, SLC8A1, WDR17, CLASP2, SGIP1, SMG1P1, FRK, GRIK2, VPS13D, KALRN, MYO5A, MRTFB, FAM135B, PEG3, SLC4A10, GUCY1A2, MYO9A, NTRK3, GRIN2B, PDE4DIP, DOP1A, FTO, BLTP1, STXBP5, PCLO,
SCN1A, GXYLT1P3, C4orf50, LYST, SLC16A7, CACNA1E, MCF2L2, CSMD1, BIRC6, CHL1, ATP2B1, LSAMP, DMXL2, SCN2A, SYT16, MAGI2, PTPN4, NEGR1, EPHA6, AKT3, DLG2, CSRNP3, ATP9B, SLC7A14, ABCA5,
DPY19L2P1, TMEM212, KCNB1, NAV3, MIPOL1, ATXN1, SCN8A, ARHGAP20, REPS2, PLCB1, LONRF2, DOCK4, CYSLTR1, TMEM182, ARHGAP21, FRY, TMOD2, SPTBN1, FMN1, TNIK, XAF1, SAMD12, TIGD1, FRRS1L, TAOK1,
RIMS1, VPS13A, CPEB4, FSIP2, RABGAP1L, ATP8A1, ADAM32, ASTN2, MORC4, KCNMA1, CCDC125, SORL1, ODF2L, RELCH, KCNV1, HECW2, CLN5, AJAP1, TMEM132B, B4GALNT2, KIAA1328, ASB3, ZNF638, PPP1R9A, BRAF,
KYNU, FAT3, KCTD16, LMBRD2, SMG1P3, FAM228B, GABRA2, FLRT2, CAPS2, ATP10B, CCDC144A, HOMER1, MDGA2, ERC2, ZDBF2, CCDC88A, SCAI, TTLL7, CPLANE1, GRIA3, BTBD8, APC, DNAJB14, GRIN2A, DNAH7,
NFAT5, DMXL1, SZT2, HIVEP2, MCTP1, DNAJC10, FRMPD4, HTN1, PPFIA2, ATP13A4, DPY19L2P2, RIMS2, ARFGEF3, ATM, RAPGEF2, DGKB, SECISBP2L, RYR3, NOPCHAP1, SHISA9, PPARGC1A, NETO1, SOD2, EXOC6B, ARHGAP5,
ANKRD36, ST8SIA3, ARHGEF9, ZYG11B, ANK3, PLPPR4, PCM1, ROCK2, OXR1, SLC1A2, IQCJ, KCNH1, DZIP3, SMARCA2, GRM7, ERICH3, PSD3, ACOT11, LRRK2, SORBS1, DCLK1, SFT2D2, OTOGL, RUFY3, PEX5L,
ZNF37BP, FAM169A, ABCA9, ANKS1B, RP11-556G22.1, KLHL24, ABCC9, PAK3, CADM2, ADAMTSL3, GPRASP1, KIF3A, GABRB1, DOCK9, CYLD, ERVW-1, PRKCB, ATRNL1, PTPRT, UNC13C, EPS15, RP11-47I22.4, LNPEP, ADAM22, DOCK3,
UBE3A, SCN3A, KIF5C, RPL39P29, NRSN1, KIF1B, PCNX1, FBXW7, MAP3K5, ZNF831, ADGRL3, KCNA4, ARHGAP26, ERBB4, PJA2, RGPD8, PTCHD1, INTU, VPS13B, ZSCAN30, AKAP6, CYB5R4, HYDIN2, CNTN5, ARHGAP32,
KCNS2, FBXO15, NAPG, ASH1L, CAMSAP2, DLGAP2, JMY, IL1RAPL1, ABCA6, CTB-127M13.1, MYORG, CH17-472G23.4, CACNA2D1, CHD9, MACROD2, UNC79, PHC3, GDA, B3GALT2, AKAP5, MAN1A2, CCDC144BP, PPM1A, ZDHHC21, JAKMIP1
